Organism: Caenorhabditis elegans
Source: Alliance of Genome Resources disease annotations
Evidence codes: IEA electronic annotation

Associated genes (1):
- egl-15 (Myoblast growth factor receptor egl-15;receptor protein-tyrosine kinase): implicated via orthology, IEA based on FGFR2 (Hsa), Fgfr2 (Mmu)

Disease: Beare-Stevenson cutis gyrata syndrome
A syndrome that is characterized by cutis gyrata, acanthosis nigricans and craniosynostosis, has material basis in heterozygous mutation in the FGFR2 gene on chromosome 10q26.
Identifier: DOID:0050660
Synonyms: Beare-Stevenson syndrome; BSTVS; cutis gyrata syndrome of Beare and Stevenson; cutis gyrata syndrome of Beare-Stevenson
Parent terms: is a autosomal dominant disease; is a syndrome; is a craniosynostosis; is a scalp dermatosis; is a acanthosis nigricans; is a Skin Abnormalities
